Signaling by Rho GTPases
Homo sapiens, Harmonizome dataset Reactome Pathways 2014

Link: http://www.reactome.org/PathwayBrowser/#/R-HSA-194315
Set type: pathway

Genes (121):
A2M, ABR, AKAP13, ARAP1, ARAP2, ARAP3, ARHGAP1, ARHGAP10, ARHGAP11A, ARHGAP11B, ARHGAP12, ARHGAP15, ARHGAP17, ARHGAP18, ARHGAP19, ARHGAP20, ARHGAP22, ARHGAP23, ARHGAP24, ARHGAP25, ARHGAP26, ARHGAP28, ARHGAP29, ARHGAP30, ARHGAP31,
ARHGAP32, ARHGAP33, ARHGAP35, ARHGAP36, ARHGAP39, ARHGAP4, ARHGAP40, ARHGAP44, ARHGAP45, ARHGAP5, ARHGAP6, ARHGAP8, ARHGAP9, ARHGDIA, ARHGDIB, ARHGDIG, ARHGEF11, ARHGEF12, ARHGEF16, ARHGEF17, ARHGEF18, ARHGEF2, ARHGEF3, ARHGEF4, ARHGEF6,
ARHGEF7, ARHGEF9, BCR, CDC42, CHN1, CHN2, DEPDC1B, DEPDC7, DLC1, ECT2, FAM13A, FAM13B, FGD1, FGD2, FGD3, FGD4, GDI1, GDI2, GMIP, INPP5B, ITSN1, KALRN, MCF2, MCF2L, MYO9A,
MYO9B, NET1, NGEF, OBSCN, OCRL, OPHN1, PIK3R2, PLEKHG2, PLEKHG5, RAC2, RAC3, RACGAP1, RALBP1, RASGRF2, RHOA, RHOB, RHOBTB1, RHOBTB2, RHOC, RHOD, RHOF, RHOG, RHOH, RHOJ, RHOQ,
RHOT1, RHOT2, RHOU, RHOV, SOS1, SOS2, SRGAP1, SRGAP2, SRGAP3, STARD13, STARD8, SYDE1, SYDE2, TAGAP, TIAM1, TIAM2, TRIO, TRIP10, VAV1, VAV2, VAV3
